# Isatin CTD 00006168

Organism: Homo sapiens
Source: Enrichr library DSigDB
Set type: genes related to a drug: targets, kinase assay hits, perturbation signatures and literature links
Resource: http://tanlab.ucdenver.edu/DSigDB/DSigDBv1.0/

Genes (20):
SOD1 NFE2L2 CDKN1A CYP2D6 TP53 CYP2E1 CBR3 CYP2A6 OPRD1 SENP8 OPRM1 AKR7A2 CYCS AHR CASP9 CBR1 AKR1B1 CASP3 PECR DHRS7
